Organism: Homo sapiens
Source: GenCC gene-disease validity submissions

Genes (1):
- VKORC1 (vitamin K epoxide reductase complex subunit 1): strong (autosomal dominant, PanelApp Australia) PMID:14765194 PMID:21900891

Shown not to apply (1):
- CYP2A6 (cytochrome P450 family 2 subfamily A member 6): no known disease relationship (unknown, Labcorp Genetics (formerly Invitae))

Disease: coumarin resistance
Identifier: MONDO:0007390
